Curated Gene Ontology annotations of one organism
Evidence codes: EXP inferred from experiment; IDA direct assay; IMP mutant phenotype; IPI physical interaction; ISS sequence or structural similarity; NAS non-traceable author statement; TAS traceable author statement

(S)-2-haloacid dehalogenase activity (molecular function, GO:0018784)
- hadL ((S)-2-haloacid dehalogenase): enables, EXP PMID:1588303
- dehH109 ((S)-2-haloacid dehalogenase H-109): enables, ISS

(S)-mandelate dehydrogenase activity (molecular function, GO:0033720)
- mdlB ((S)-mandelate dehydrogenase): enables, EXP PMID:19465768; enables, EXP PMID:10493804

2 iron, 2 sulfur cluster binding (molecular function, GO:0051537)
- ndmB (Methylxanthine N3-demethylase NdmB): enables, IDA PMID:22328667
- ndmD (Oxidoreductase NdmD): enables, IDA PMID:22328667
- ndmA (Methylxanthine N1-demethylase NdmA): enables, IDA PMID:22328667
- ndoR (Naphthalene 1,2-dioxygenase system ferredoxin--NAD(P)(+), reductase component): enables, IDA PMID:2294092
- ndoA (Naphthalene 1,2-dioxygenase system, ferredoxin component): enables, IDA PMID:18719951
- ndoB (Naphthalene 1,2-dioxygenase system, large oxygenase component): enables, IDA PMID:9634695

2,5-diketocamphane 1,2-monooxygenase activity (molecular function, GO:0018684)
- camE25-2 (2,5-diketocamphane 1,2-monooxygenase 2): enables, ISS
- camP (2,5-diketocamphane 1,2-monooxygenase 1): enables, EXP PMID:3944058

2-amino-4-hydroxy-6-hydroxymethyldihydropteridine diphosphokinase activity (molecular function, GO:0003848)
- folK (2-amino-4-hydroxy-6-hydroxymethyldihydropteridine pyrophosphokinase): enables, ISS

2-dehydro-3-deoxy-phosphogluconate aldolase activity (molecular function, GO:0008675)
- eda (2-dehydro-3-deoxy-phosphogluconate aldolase): enables, ISS

2-hydroxychromene-2-carboxylate isomerase activity (molecular function, GO:0018845)
- nahD (2-hydroxychromene-2-carboxylate isomerase): enables, IDA PMID:1447127

3-hydroxy-4-oxoquinoline 2,4-dioxygenase activity (molecular function, GO:0047078)
- qdo (1H-3-hydroxy-4-oxoquinoline 2,4-dioxygenase): enables, IDA PMID:10482514

4-carboxymuconolactone decarboxylase activity (molecular function, GO:0047575)
- P00881 (4-carboxymuconolactone decarboxylase): enables, EXP PMID:454663

ATP binding (molecular function, GO:0005524)
- paaK (Phenylacetate-coenzyme A ligase): enables, IDA PMID:2324116

FAD binding (molecular function, GO:0071949)
- otemo (2-oxo-Delta(3)-4,5,5-trimethylcyclopentenylacetyl-CoA monooxygenase): enables, IDA PMID:22267661
- ndoR: enables, IDA PMID:2294092

FMN reductase (NADH) activity (molecular function, GO:0052874)
- M4YFG7 (Flavin reductase): enables, EXP PMID:23524667
- sfnF (NADH-dependent FMN reductase SfnF): enables, ISS

N-formylglutamate deformylase activity (molecular function, GO:0050129)
- hutG (N-formylglutamate deformylase): enables, EXP PMID:3308850

N-methyl-L-alanine dehydrogenase activity (molecular function, GO:0050132)
- dpkA (Delta(1)-pyrroline-2-carboxylate/Delta(1)-piperideine-2-carboxylate reductase): enables, EXP PMID:15561717; enables, EXP PMID:15720386

NADH dehydrogenase (quinone) (non-electrogenic) activity (molecular function, GO:0050136)
- chrR (Quinone reductase): enables, ISS

NADP binding (molecular function, GO:0050661)
- otemo: enables, IDA PMID:22267661

NADPH dehydrogenase (quinone) activity (molecular function, GO:0008753)
- chrR: enables, ISS

acetaldehyde dehydrogenase (NAD+) activity (molecular function, GO:0140087)
- fdhA (Glutathione-independent formaldehyde dehydrogenase): enables, EXP PMID:6526822

alanine racemase activity (molecular function, GO:0008784)
- bar (Broad specificity amino-acid racemase): enables, EXP PMID:23118975; enables, EXP PMID:22806802

aldehyde-lyase activity (molecular function, GO:0016832)
- nahE (Trans-O-hydroxybenzylidenepyruvate hydratase-aldolase): enables, IDA PMID:1447127

aliphatic amine dehydrogenase activity (molecular function, GO:0030058)
- qhnDH (Quinohemoprotein amine dehydrogenase subunit gamma): enables, EXP PMID:27315927

alkane 1-monooxygenase activity (molecular function, GO:0018685)
- alkB (Alkane 1-monooxygenase): enables, ISS

amino-acid racemase activity (molecular function, GO:0047661)
- bar: enables, EXP PMID:23118975

ammonia-lyase activity (molecular function, GO:0016841)
- pnbB (4-hydroxylaminobenzoate lyase): enables, IDA PMID:11157934

arginine racemase activity (molecular function, GO:0047679)
- bar: enables, EXP PMID:23118975

arginine:ornithine antiporter activity (molecular function, GO:0043858)
- arcD (Arginine/ornithine antiporter): enables, ISS

aspartic-type endopeptidase activity (molecular function, GO:0004190)
- pilD (Prepilin leader peptidase/N-methyltransferase): enables, ISS

benzaldehyde dehydrogenase (NAD+) activity (molecular function, GO:0018479)
- mdlD (NAD(P)-dependent benzaldehyde dehydrogenase): enables, TAS PMID:12670968

benzaldehyde dehydrogenase (NADP+) activity (molecular function, GO:0018477)
- mdlD: enables, TAS PMID:12670968

calcium ion binding (molecular function, GO:0005509)
- qbdA (Quinohemoprotein alcohol dehydrogenase ADH IIB): enables, IDA PMID:12057198
- qgdA (Quinohemoprotein alcohol dehydrogenase ADH-IIG): enables, IDA PMID:16061256

cis-1,2-dihydrobenzene-1,2-diol dehydrogenase activity (molecular function, GO:0018504)
- bnzE (Cis-1,2-dihydrobenzene-1,2-diol dehydrogenase): enables, IDA PMID:4362337

copper ion binding (molecular function, GO:0005507)
- Q9F646 (Azurin): enables, IDA PMID:10320337

creatininase activity (molecular function, GO:0047789)
- crnA (Creatinine amidohydrolase): enables, IDA PMID:20043918

cyclohexyl-isocyanide hydratase activity (molecular function, GO:0050549)
- inhA (Isonitrile hydratase): enables, IDA PMID:11306561

cytochrome bo3 ubiquinol oxidase activity (molecular function, GO:0009486)
- cyoB (Cytochrome bo(3) ubiquinol oxidase subunit 1): enables, ISS

delta1-piperideine-2-carboxylate reductase activity (molecular function, GO:0047125)
- dpkA: enables, EXP PMID:15561717

demethylase activity (molecular function, GO:0032451)
- ndmB: enables, IDA PMID:22328667
- ndmA: enables, IDA PMID:22328667

dihydrolipoamide branched chain acyltransferase activity (molecular function, GO:0043754)
- bkdB (Lipoamide acyltransferase component of branched-chain alpha-keto acid dehydrogenase complex): enables, ISS

dihydrolipoyl dehydrogenase (NADH) activity (molecular function, GO:0004148)
- lpdV (Dihydrolipoyl dehydrogenase): enables, ISS

dihydrolipoyllysine-residue succinyltransferase activity (molecular function, GO:0004149)
- sucB (Dihydrolipoyllysine-residue succinyltransferase component of 2-oxoglutarate dehydrogenase complex): enables, ISS

dihydropyrimidinase activity (molecular function, GO:0004157)
- dht (D-hydantoinase/dihydropyrimidinase): enables, ISS

electron transfer activity (molecular function, GO:0009055)
- qbdA: enables, IDA PMID:10320337

ferredoxin-NAD+ reductase activity (molecular function, GO:0008860)
- xylA (Xylene/toluene monooxygenase electron transfer component XylA): enables, EXP PMID:1327782
- ndoR: enables, IDA PMID:2294092; enables, EXP PMID:7037744

ferredoxin-NADP+ reductase activity (molecular function, GO:0004324)
- ndoR: enables, IDA PMID:2294092; enables, EXP PMID:7037744

ferroxidase activity (molecular function, GO:0004322)
- ftnA (Bacterial ferritin): enables, ISS

flavin adenine dinucleotide binding (molecular function, GO:0050660)
- alkT (Rubredoxin-NAD(+) reductase): enables, ISS
- camA (Putidaredoxin reductase CamA): enables, IDA PMID:15095867; enables, IDA PMID:20179327

formaldehyde dehydrogenase (NAD+) activity (molecular function, GO:0018467)
- fdhA: enables, EXP PMID:6526822

formaldehyde dismutase activity (molecular function, GO:0047895)
- fdhA: enables, EXP PMID:6526822

glutathione transferase activity (molecular function, GO:0004364)
- P82996 (Glutathione S-transferase): enables, NAS PMID:11900268

glycerol dehydrogenase (NAD+) activity (molecular function, GO:0008888)
- gldA (Glycerol dehydrogenase): enables, ISS

heme binding (molecular function, GO:0020037)
- qbdA: enables, IDA PMID:12057198
- qgdA: enables, IDA PMID:16061256

histidine ammonia-lyase activity (molecular function, GO:0004397)
- hutH (Histidine ammonia-lyase): enables, EXP PMID:8251759; enables, EXP PMID:10220322; enables, EXP PMID:8024588

homocysteine desulfhydrase activity (molecular function, GO:0047982)
- mdeA (L-methionine gamma-lyase): enables, EXP PMID:22785484; enables, EXP PMID:6742420

homogentisate 1,2-dioxygenase activity (molecular function, GO:0004411)
- hmgA (Homogentisate 1,2-dioxygenase): enables, IMP PMID:15262943

identical protein binding (molecular function, GO:0042802)
- otemo: enables, IDA PMID:22267661; enables, IDA PMID:6848481
- oxoO (Rieske domain-containing protein): enables, IPI with UniProtKB:O05935 PMID:15893671

iron ion binding (molecular function, GO:0005506)
- hmgA: enables, ISS
- ndoB: enables, IDA PMID:9634695

lactaldehyde reductase (NADPH) activity (molecular function, GO:0050039)
- qgdA: enables, IDA PMID:16061256

lysine racemase activity (molecular function, GO:0018113)
- bar: enables, EXP PMID:23118975

mandelamide amidase activity (molecular function, GO:0050537)
- mdlY (Mandelamide hydrolase): enables, EXP PMID:19074156; enables, EXP PMID:15196015; enables, IDA PMID:12670968

mandelate racemase activity (molecular function, GO:0018838)
- mdlA (Mandelate racemase): enables, EXP PMID:7893689; enables, EXP PMID:1909893; enables, EXP PMID:7893690

manganese ion binding (molecular function, GO:0030145)
- crnA: enables, IDA PMID:20043918

metal ion binding (molecular function, GO:0046872)
- qbdA: enables, IDA PMID:12057198

methionine gamma-lyase activity (molecular function, GO:0018826)
- mdeA: enables, EXP PMID:6742420; enables, EXP PMID:22785484

monooxygenase activity (molecular function, GO:0004497)
- otemo: enables, IDA PMID:22286514; enables, IDA PMID:6848481

naphthalene 1,2-dioxygenase activity (molecular function, GO:0018625)
- ndoB: enables, IDA PMID:10692370; enables, EXP PMID:6874638

oxidoreductase activity (molecular function, GO:0016491)
- qbdA: enables, IDA PMID:10320337; enables, IDA PMID:16061256

oxidoreductase activity, acting on single donors with incorporation of molecular oxygen, incorporation of two atoms of oxygen (molecular function, GO:0016702)
- nahC (1,2-dihydroxynaphthalene dioxygenase): enables, IDA PMID:7204331; enables, ISS

oxidoreductase activity, acting on the aldehyde or oxo group of donors, NAD or NADP as acceptor (molecular function, GO:0016620)
- pchA (4-hydroxybenzaldehyde dehydrogenase (NADP(+))): enables, IDA PMID:23736872

phenylacetate-CoA ligase activity (molecular function, GO:0047475)
- paaK: enables, IDA PMID:2324116

phosphonoacetate hydrolase activity (molecular function, GO:0047400)
- phnA (Phosphonoacetate hydrolase): enables, ISS

protein binding (molecular function, GO:0005515)
- ndoC (Naphthalene 1,2-dioxygenase system, small oxygenase component): enables, IPI with UniProtKB:P0A110 PMID:10669618; enables, IPI with UniProtKB:P0A110 PMID:12586937
- camB (Putidaredoxin): enables, IPI with UniProtKB:P00183 PMID:18513977; enables, IPI with UniProtKB:P00183 PMID:23744947
- camC (Camphor 5-monooxygenase): enables, IPI with UniProtKB:P00259 PMID:18513977; enables, IPI with UniProtKB:P00259 PMID:23744947
- ndoB: enables, IPI with UniProtKB:P0A112 PMID:10669618; enables, IPI with UniProtKB:P0A112 PMID:12586937

protein homodimerization activity (molecular function, GO:0042803)
- otemo: enables, IDA PMID:22267661; enables, IDA PMID:6848481
- phoU (Phosphate-specific transport system accessory protein PhoU homolog): enables, ISS

pyrroloquinoline quinone binding (molecular function, GO:0070968)
- qbdA: enables, IDA PMID:10531500
- qgdA: enables, IDA PMID:16061256

rubredoxin-NADP+ reductase activity (molecular function, GO:0015046)
- alkT: enables, ISS

urocanate hydratase activity (molecular function, GO:0016153)
- hutU (Urocanate hydratase): enables, EXP PMID:7901006

zinc ion binding (molecular function, GO:0008270)
- crnA: enables, IDA PMID:20043918

(+)-camphor catabolic process (biological process, GO:0019383)
- otemo: involved in, IDA PMID:22267661; involved in, IDA PMID:22286514; involved in, IDA PMID:6848481

(R)-mandelate catabolic process (biological process, GO:0019596)
- mdlD: involved in, TAS PMID:12670968

L-phenylalanine catabolic process (biological process, GO:0006559)
- hmgA: involved in, IMP PMID:15262943

L-tyrosine catabolic process (biological process, GO:0006572)
- hmgA: involved in, IMP PMID:15262943

alkaloid catabolic process (biological process, GO:0009822)
- ndmB: involved in, IDA PMID:22328667
- ndmD: involved in, IDA PMID:22328667
- ndmA: involved in, IDA PMID:22328667

alkane catabolic process (biological process, GO:0043448)
- alkB: involved in, ISS

cell division (biological process, GO:0051301)
- ftsX (Cell division protein FtsX): involved in, ISS

creatine biosynthetic process (biological process, GO:0006601)
- crnA: involved in, IDA PMID:20043918

creatinine catabolic process (biological process, GO:0006602)
- crnA: involved in, IDA PMID:20043918

electron transport chain (biological process, GO:0022900)
- Q9F646: involved in, IDA PMID:10320337
- qgdA: involved in, IDA PMID:16061256

naphthalene catabolic process (biological process, GO:1901170)
- nahC: involved in, IDA PMID:7204331; involved in, ISS
- nahD: involved in, IDA PMID:1447127
- nahE: involved in, IMP PMID:8002605

negative regulation of phosphate metabolic process (biological process, GO:0045936)
- phoU: involved in, ISS

negative regulation of phosphate transmembrane transport (biological process, GO:2000186)
- phoU: involved in, ISS

p-cresol catabolic process (biological process, GO:1901785)
- pchA: involved in, IDA PMID:23736872

phenylacetate catabolic process (biological process, GO:0010124)
- paaK: involved in, IMP PMID:9600981

phosphonoacetate metabolic process (biological process, GO:0019636)
- phnA: involved in, ISS

Gram-negative-bacterium-type cell wall (cellular component, GO:0009276)
- ftsX: located in, ISS

cytoplasm (cellular component, GO:0005737)
- dnaN (Beta sliding clamp): located in, ISS
- P82996: located in, NAS PMID:11900268
- estZ (Ethyl acetate hydrolase): located in, EXP PMID:12039716
- phoU: located in, ISS
- ftnA: located in, ISS

periplasmic space (cellular component, GO:0042597)
- qhnDH: located in, EXP PMID:27315927
- bar: located in, ISS

plasma membrane (cellular component, GO:0005886)
- mdlB: located in, EXP PMID:10493804
- gudP (Probable galactarate/D-glucarate transporter GudP): located in, ISS
- arcD: located in, ISS
- pilD: located in, ISS

Organism: Pseudomonas putida
